GO term: cellular response to bacterial lipopeptide
Species: Homo sapiens
Database: Gene Ontology annotations
Description: Any process that results in a change in state or activity of a cell (in terms of movement, secretion, enzyme production, gene expression, etc.) as a result of a bacterial lipopeptide stimulus.
Identifier: GO:0071221
Parent terms: is a response to bacterial lipopeptide; is a cellular response to bacterial lipoprotein
Child terms with annotated genes: cellular response to diacyl bacterial lipopeptide (5); cellular response to triacyl bacterial lipopeptide (3)
Aspect: biological process
Evidence codes: IBA biological aspect of ancestor; IDA direct assay; ISS sequence or structural similarity; TAS traceable author statement

Genes annotated directly (5):
- TLR10 (toll like receptor 10): involved in, IBA
- MIR19B1 (microRNA 19b-1): involved in, IDA (occurs in synovial cell; occurs in layer of synovial tissue; occurs in knee joint) PMID:22105995
- TIRAP (TIR domain containing adaptor protein): involved in, ISS
- TLR2 (toll like receptor 2): involved in, TAS PMID:15356140
- MIR19A (microRNA 19a): involved in, IDA (occurs in synovial cell; occurs in layer of synovial tissue; occurs in knee joint) PMID:22105995

Further genes annotated to more specific terms (5):
CD14, CD36, MIR105-1, TLR1, TLR6
